Organism: Caenorhabditis elegans
Source: WormEnrichr library KEGG 2019
Set type: genes taking part in a curated pathway

Genes (16):
gpaa-1, piga-1, pigb-1, pigc-1, pigg-1, pigk-1, pigl-1, pigm-1, pign-1, pigo-1, pigq-1, pigs-1, pigt-1, pigu-1, pigv-1, pigw-1

Set: Glycosylphosphatidylinositol (GPI)-anchor biosynthesis
